receptor clustering
Mus musculus, Gene Ontology annotations

The receptor metabolic process that results in grouping of a set of receptors at a cellular location, often to amplify the sensitivity of a signaling response.

Identifier: GO:0043113
Parent terms: is a protein localization to membrane
Child terms with annotated genes: skeletal muscle acetylcholine-gated channel clustering (9); neurotransmitter-gated ion channel clustering (19); neurexin clustering involved in presynaptic membrane assembly (1); neuroligin clustering involved in postsynaptic membrane assembly (4)
Aspect: biological process
Evidence codes: IBA biological aspect of ancestor; IDA direct assay; IEA electronic annotation; IGI genetic interaction; IMP mutant phenotype; ISO sequence orthology; ISS sequence or structural similarity

Genes annotated directly (24):
- Musk (muscle, skeletal, receptor tyrosine kinase): acts upstream of or within, IMP (occurs in motor neuron; occurs in diaphragm) PMID:11395002; IGI with Agrn (occurs in cell of skeletal muscle) PMID:12165471; IGI with Dvl1 (occurs in cell of skeletal muscle) PMID:12165471; IGI with Dok7 (occurs in cell of skeletal muscle; occurs in skeletal musculature) PMID:16794080 | involved in, ISO; IEA
- Grik2 (glutamate receptor, ionotropic, kainate 2 (beta 2)): involved in, ISO; IEA
- Magi2 (membrane associated guanylate kinase, WW and PDZ domain containing 2): involved in, ISS; IBA; ISO; IEA
- Syngap1 (synaptic Ras GTPase activating protein 1 homolog (rat)): acts upstream of or within, IMP PMID:12598599
- Wdr19 (WD repeat domain 19): acts upstream of or within, IGI with Ift122 (part of smoothened signaling pathway; occurs in fibroblast; occurs in cilium) PMID:22689656
- Pak1 (p21 (RAC1) activated kinase 1): acts upstream of or within, IGI with Agrn PMID:12165471; IGI with Dvl1 PMID:12165471
- Cacna1a (calcium channel, voltage-dependent, P/Q type, alpha 1A subunit): acts upstream of or within, IMP PMID:12624181
- Cdk5 (cyclin dependent kinase 5): acts upstream of or within, IMP PMID:16203963
- Ssna1 (SS nuclear autoantigen 1): acts upstream of or within, IMP (part of smoothened signaling pathway; occurs in cilium) PMID:21289087
- Dlg2 (discs large MAGUK scaffold protein 2): involved in, IBA; ISO
- Itgb1bp1 (integrin beta 1 binding protein 1): involved in, IDA PMID:18227284
- Lgals9 (lectin, galactose binding, soluble 9): involved in, IDA (has input Tgfbr1; has input Cd44; occurs in induced T-regulatory cell) PMID:25065622
- Akap5 (A kinase anchor protein 5): involved in, IDA PMID:27693258
- Ift122 (intraflagellar transport 122): acts upstream of or within, IGI with Wdr19 (part of smoothened signaling pathway; occurs in fibroblast; occurs in cilium) PMID:22689656
- Dok7 (docking protein 7): acts upstream of or within, IDA (occurs in cell of skeletal muscle; occurs in skeletal musculature) PMID:16794080; IGI with Musk (occurs in cell of skeletal muscle; occurs in skeletal musculature) PMID:16794080
- Agrn (agrin): acts upstream of or within, IDA PMID:11018052; IMP (occurs in cell of skeletal muscle; occurs in diaphragm) PMID:11395002; IGI with Musk (occurs in cell of skeletal muscle) PMID:12165471; IGI with Pak1 (occurs in cell of skeletal muscle) PMID:12165471; 3 more | involved in, IBA; IEA; ISO
- Thy1 (thymus cell antigen 1, theta): involved in, ISS; ISO
- Nme7 (NME/NM23 family member 7): acts upstream of or within, IMP (part of smoothened signaling pathway; occurs in cilium) PMID:21289087
- Pick1 (protein interacting with C kinase 1): involved in, IDA PMID:9883737; IBA; ISO; IEA
- Dvl1 (dishevelled segment polarity protein 1): acts upstream of or within, IGI with Musk (occurs in cell of skeletal muscle) PMID:12165471; IGI with Pak1 (occurs in cell of skeletal muscle) PMID:12165471; IGI with Agrn (occurs in cell of skeletal muscle) PMID:12165471
- Flna (filamin, alpha): involved in, ISS; ISO
- Lrp4 (low density lipoprotein receptor-related protein 4): acts upstream of or within, IMP (occurs in cell of skeletal muscle; occurs in diaphragm) PMID:17119023
- Ptn (pleiotrophin): involved in, ISS; IEA; ISO
- Clec2i (C-type lectin domain family 2, member i): acts upstream of or within, IMP PMID:16143319

Genes annotated directly: involved in, IEA; ISO (4):
- Cd53 (CD53 antigen)
- Itgal (integrin alpha L)
- Itgb7 (integrin beta 7)
- Pigr (polymeric immunoglobulin receptor)

Genes annotated directly: involved in, ISO (7):
Arhgef9, Grik5, Grin2b, Itga4, Itgb2, Itgb2l, Madcam1

Genes annotated directly: involved in, IBA (4):
Lrrc7, Scrib, Dlg3, Dlg1

Further genes annotated to more specific terms (25):
Glra3, Colq, Nlgn2, Reln, Nlgn1, Dlg4, Dnaja3, Zdhhc12, Gria2, Lhfpl4, Cdh2, Shank3, Htr1a, Glrb, Shisa7, Etv5, Nrxn2, Nrxn1, Chrdl1, Rer1, Rapsn, Lrrtm4, Gphn, Slitrk3, Apoe
